# Cell cycle: G2/M checkpoint

Organism: Homo sapiens
Source: Enrichr library BioPlanet 2019
Set type: genes taking part in a curated pathway
Resource: https://tripod.nih.gov/bioplanet/

Genes (27):
PLK1 MDM2 ATR CCNB1 MYT1 YWHAQ CDKN1A SFN CDC25A RPS6KA1 CHEK2 CDKN2D CDK1 CDC25B WEE1 YWHAH TP53 EP300 PI4KA BRCA1 ATM CDC34 PRKDC CHEK1 CDC25C
RASGRF1 GADD45A
